Organism: Homo sapiens
Source: miEAA, miRPathDB GO Cellular component mature

microRNAs (1):
hsa-miR-155-5p

microRNA set: endosome to plasma membrane transport vesicle
